pleuritis
Mus musculus, Mouse Genome Informatics, Mammalian Phenotype annotations of single-gene genotypes

local accumulation of fluid, plasma proteins, and leukocytes in the invaginated serous membrane that surrounds the lungs (visceral portion) and lines the walls of the pleural cavity (parietal portion)

Identifier: MP:0031053
Synonyms: pleura inflammation; pleurisy
Parent terms: is a respiratory system inflammation

Genes whose perturbation gives this phenotype (3):
- Cebpe (CCAAT/enhancer binding protein epsilon): Cebpe<tm1Kgx>/Cebpe<tm1Kgx> PMID:9371821
- Dpp4 (dipeptidylpeptidase 4): Dpp4<tm1(DPP4)Vlcg>/? PMID:27795435
- Stat1 (signal transducer and activator of transcription 1): Stat1<tm1Rds>/Stat1<tm1Rds> PMID:20386712
